Lung Injury
Homo sapiens, Rat Genome Database disease ontology annotations

Damage to any compartment of the lung caused by physical, chemical, or biological agents which characteristically elicit inflammatory reaction. These inflammatory reactions can either be acute and dominated by NEUTROPHILS, or chronic and dominated by LYMPHOCYTES and MACROPHAGES.

Identifier: DOID:9000310
Synonyms: Lung Injuries; Pulmonary Injuries; pulmonary injury
Parent terms: is a lung disease; is a Thoracic Injuries
Child terms with annotated genes: pneumoconiosis (111); meconium aspiration syndrome (6); Ventilator-Induced Lung Injury (58); Lung Damage, Immunodeficiency and Chromosome Breakage Syndrome (1); Hyperoxic Lung Injury (12); Acute Lung Injury (177); Lung Reperfusion Injury (29); Pulmonary Contusion (2)
Evidence codes: EXP inferred from experiment; IDA direct assay; IEP expression pattern; IMP mutant phenotype; ISO sequence orthology

Genes annotated directly (64):
- AKT1 (AKT serine/threonine kinase 1): ISO PMID:26203915
- BID (BH3 interacting domain death agonist): disease progression, ISO PMID:17786556
- CCL4 (C-C motif chemokine ligand 4): EXP from CTD PMID:19762220
- CXCR3 (C-X-C motif chemokine receptor 3): ISO PMID:17086735
- LTF (lactotransferrin): IEP PMID:16905637
- CXCR2 (C-X-C motif chemokine receptor 2): ISO PMID:15347560
- ALB (albumin): EXP from CTD PMID:30953400
- CCL5 (C-C motif chemokine ligand 5): EXP from CTD PMID:39746565
- IL1B (interleukin 1 beta): ISO PMID:21858022
- MME (membrane metalloendopeptidase): EXP from CTD PMID:21114838
- TNFRSF1A (TNF receptor superfamily member 1A): EXP from CTD PMID:10781441
- CYP1A2 (cytochrome P450 family 1 subfamily A member 2): EXP from CTD PMID:25703676
- SIRT1 (sirtuin 1): EXP from CTD PMID:24633890
- MT2A (metallothionein 2A): ISO PMID:17215068; ISO from CTD PMID:18528683
- LBP (lipopolysaccharide binding protein): severity, IEP PMID:19718443
- CYP1A1 (cytochrome P450 family 1 subfamily A member 1): EXP from CTD PMID:24893714
- NFKBIA (NFKB inhibitor alpha): ISO PMID:19321049
- IL6 (interleukin 6): EXP from CTD PMID:19762220
- AHR (aryl hydrocarbon receptor): EXP from CTD PMID:25831079
- FOXP3 (forkhead box P3): EXP from CTD PMID:28630656
- AGER (advanced glycosylation end-product specific receptor): ISO PMID:22093994
- CCL2 (C-C motif chemokine ligand 2): EXP from CTD PMID:19762220
- ITGAM (integrin subunit alpha M): treatment, ISO PMID:8102031
- GSR (glutathione-disulfide reductase): treatment, ISO PMID:24479952
- POR (cytochrome p450 oxidoreductase): EXP from CTD PMID:33033841
- TACR1 (tachykinin receptor 1): ISO PMID:17565047
- CSF3 (colony stimulating factor 3): IDA PMID:14585735
- IL17A (interleukin 17A): ISO PMID:21858022
- FAS (Fas cell surface death receptor): disease progression, ISO PMID:17786556
- FGF7 (fibroblast growth factor 7): EXP from CTD PMID:18385170
- ELF3 (E74 like ETS transcription factor 3): EXP from CTD PMID:21709667
- PARP1 (poly(ADP-ribose) polymerase 1): EXP from CTD PMID:16127429
- CCL3 (C-C motif chemokine ligand 3): EXP from CTD PMID:19762220
- BAX (BCL2 associated X, apoptosis regulator): disease progression, ISO PMID:17786556
- MUL1 (mitochondrial E3 ubiquitin protein ligase 1): ISO PMID:26203915
- PLAUR (plasminogen activator, urokinase receptor): ISO PMID:19435793
- NGFR (nerve growth factor receptor): ISO PMID:17673270
- PECAM1 (platelet and endothelial cell adhesion molecule 1): ISO PMID:22806890
- FIS1 (fission, mitochondrial 1): ISO PMID:25560372
- MX1 (MX dynamin like GTPase 1): ISO PMID:31921151
- IL23A (interleukin 23 subunit alpha): ISO PMID:21858022
- ICAM1 (intercellular adhesion molecule 1): treatment, ISO PMID:24891762
- ACE (angiotensin I converting enzyme): EXP from CTD PMID:16001071
- NQO1 (NAD(P)H quinone dehydrogenase 1): ISO PMID:27888691
- TGFA (transforming growth factor alpha): EXP from CTD PMID:11919079
- SLC11A2 (solute carrier family 11 member 2): ISO PMID:20336479
- MKLN1 (muskelin 1): EXP from CTD PMID:38460002
- NGF (nerve growth factor): EXP from CTD PMID:20075049; ISO PMID:20075049
- PLAU (plasminogen activator, urokinase): ISO PMID:19099788
- TLR4 (toll like receptor 4): EXP from CTD PMID:22300504
- ESR2 (estrogen receptor 2): ISO PMID:20195535
- TNC (tenascin C): EXP from CTD PMID:18978301
- IGF2 (insulin like growth factor 2): ISO PMID:9160836
- FASLG (Fas ligand): disease progression, ISO PMID:17786556
- IL17F (interleukin 17F): ISO PMID:21858022
- NOS3 (nitric oxide synthase 3): ISO PMID:26203915
- PDGFD (platelet derived growth factor D): EXP from CTD PMID:25280005
- ACE2 (angiotensin converting enzyme 2): EXP from CTD PMID:16001071
- CD14 (CD14 molecule): ISO PMID:22081818
- TNF (tumor necrosis factor): EXP from CTD PMID:2518282 | ameliorates, ISO PMID:17786556
- NTRK1 (neurotrophic receptor tyrosine kinase 1): EXP from CTD PMID:20075049
- MTOR (mechanistic target of rapamycin kinase): IMP PMID:22483544
- HMOX1 (heme oxygenase 1): EXP from CTD PMID:17365036
- BCL2 (BCL2 apoptosis regulator): disease progression, ISO PMID:17786556

Further genes annotated to more specific terms (273):
CCR5, ATF2, GCLM, CRLF2, SCNN1A, HLA-DPB2, STING1, HS3ST6, AOC2, EGR1, FTO, TRPA1, IL18, CHIT1, KDR, TREM1, ZC3H12A, FLACC1, CFD, NSMCE3, IL2, GSTT1, ENOPH1, TLR2, MICA,
HSPA5, SHH, IL4I1, ASCL1, CA3, KRAS, FADD, FLT1, MT1X, NOS2, SIRT2, LOX, JAK3, CASP12, COL3A1, POGZ, MT-CO2, TMPRSS3, MYLK, PRDX1, MFN1, RTEL1, MIR155, OVGP1, IDO1,
SFTPD, ELN, VEGFA, GSTM1, ADIPOQ, VIP, HMGB1, NFE2L2, IRAK4, PIK3CG, CXCL8, TNS1, POSTN, HSPA1L, ATP1A2, TFF1, GLCCI1, SFTPB, TNFAIP6, C3, MPO, NPM1, NLRP3, AFF4, SPP1,
LPCAT1, COL1A1, ZFP36, THBD, GOT1, AGTR2, ATF6, MDM4, SCNN1B, VCAM1, PDGFB, CTSS, SCGB1A1, FCGR2B, MFN2, SELE, IL27RA, FNBP1P1, PGF, MMP2, F2, RBM26, CD209, TSLP, CCR1,
AXIN2, CASP8, IL4, CA1, CREBBP, PRDX2, SPARC, MIF, CPM, MAP3K5, CASP3, CAV1, CYP2E1, ALG11, IL10, F3, HSPA1B, FGF2, CD28, LY96, CLCA1, ATP1A4, PPARG, PTPRZ1, FCGR2A,
NUP35, AKAP12, AGT, MMP13, CXCL5, TERT, XDH, SERPINE1, ACAN, CASC2, CCL7, IL1R1, TICAM1, PDZRN4, PRKCB, EGFR, CD36, SERPINA1, HNRNPA3, MIR21, MMP9, HMGCR, HIF1A, EPHX1, ACKR1,
CYSLTR1, FBXL9P, NQO2, PROC, NEAT1, EPAS1, FCGR1A, HLA-DRB1, GJA1, IL1RN, TAP2, PFKFB3, PRXL2B, IL2RA, SLPI, TFF2, HSPA12B, IRAK3, PAWR, IL1A, H19, CDH23, GZMB, AQP5, MMP7,
BTNL2, PTEN, SERPING1, F2RL1, IFNG, HLA-DQB1, GC, TP53, MUC1, TGFB1, PSMB9, MYC, IL17C, FOS, ALOX15, CSF2, MOXD1, CCDC180, MIR483, HLA-DPB1, PRKAA1, FOXA1, CHI3L1, MIR99B, ADAR,
PTCH1, PAK1, ELANE, EPHB4, ITGB2, IL33R, CASP9, MIR223, SFTPA1, EDN1, TAC1, PROCR, OPA1, ADRA2A, EPHX2, IFT88, FCHO1, TIMP2, P2RY12, SELP, APOA1, SPNS1, GADD45A, TAP1, TNFRSF1B,
CAT, PTGDR2, GSTP1, CTLA4, ACVR1, PLA2G2A, ARHGAP22, MBL2, MYD88, VDR, MIR330, DDIT3, HNRNPC, CXCL2, CXCL6, IL22, ERBB2, TXN, FGA, SCD5, PRDM1, PTGS2, NPPA, ASAH1, USP18,
LTB4R2, MIR96, ARG1, IL13, CXCL1, KIF3A, DAG1, ARPC2, ERN1, SCNN1G, CCBE1, NOD2, SERPINC1, TPM4, INS, JUN, IL12B, CHIA, ATR, GPNMB, H3-4, MARCO, TRPV1
